microRNA set: chr19 25290051 25318970
Species: Rattus norvegicus
Database: miEAA, miRBase Cluster precursor

microRNAs (5):
- rno-mir-181c
- rno-mir-181d
- rno-mir-23a
- rno-mir-24-2
- rno-mir-27a
